Organism: Macaca mulatta
Source: Gene Ontology annotations
Aspect: molecular function
Evidence codes: IBA biological aspect of ancestor; IEA electronic annotation

Genes annotated directly (1):
- GCLM: enables, IBA; IEA

GO term: glutamate-cysteine ligase catalytic subunit binding
Binding to the catalytic subunit of glutamate-cysteine ligase.
Identifier: GO:0035226
Parent terms: is a enzyme binding
